V5L.pppp
Caenorhabditis elegans, WormBase anatomy annotations

post-embryonic cell of pedigree V5L.pppp

Identifier: WBbt:0007455
Parent terms: is a post-embryonic cell

Genes expressed here (1):
- lin-42 (PAS domain-containing protein;Period protein homolog lin-42): WBPaper00003729
